Organism: Homo sapiens
Source: miEAA, NPInter mature

microRNAs (8):
hsa-miR-526b-3p, hsa-miR-20b-3p, hsa-miR-93-3p, hsa-miR-216a-3p, hsa-miR-106b-3p, hsa-miR-488-3p, hsa-miR-106a-3p, hsa-miR-519d-3p

microRNA set: NONHSAG055576
